positive regulation of mesenchymal stem cell migration
Mus musculus, Gene Ontology annotations

Any process that activates or increases the frequency, rate or extent of mesenchymal stem cell migration.

Identifier: GO:1905322
Synonyms: up regulation of mesenchymal stem cell migration; up-regulation of mesenchymal stem cell migration; upregulation of mesenchymal stem cell migration
Parent terms: is a positive regulation of cell migration; is a regulation of mesenchymal stem cell migration
Regulates: positively regulates mesenchymal stem cell migration
Aspect: biological process
Evidence codes: IEA electronic annotation; ISO sequence orthology; ISS sequence or structural similarity

Genes annotated directly (4):
- Ackr3 (atypical chemokine receptor 3): involved in, ISO; IEA
- Cxcr4 (C-X-C motif chemokine receptor 4): involved in, ISO
- Fbxo5 (F-box protein 5): involved in, ISS; IEA; ISO
- Mapt (microtubule-associated protein tau): involved in, ISO
